# Oxidative Phosphorylation Deficiencies

Organism: Homo sapiens
Source: Harmonizome dataset DisGeNET Gene-Disease Associations
Set type: disease
Association: gene-disease associations curated from genetic association studies
Measurement: genetic association by data aggregation from genome-wide association and other genetic association studies

Genes (18):
AIFM1, ATP5F1D, FOXRED1, GFM1, MECP2, MGME1, MPV17, MTFMT, MTO1, NDUFA1, NOL3, NOS2, NUBPL, PNPT1, POLG, PTCD3, SCO1, SOD2

Link: https://www.disgenet.org/browser/0/1/0/C0949856
